delusional disorder
Homo sapiens, Harmonizome dataset DISEASES Text-mining Gene-Disease Association Evidence Scores

A psychotic disorder that involves an uncommon psychiatric condition in which patients present with circumscribed symptoms of non-bizarre delusions, but with the absence of prominent hallucinations and no thought disorder, mood disorder, or significant flattening effect. (Human Disease Ontology, DOID_778)

Set type: disease
Association: gene-disease associations from automated text-mining of biomedical literature
Measurement: association by text-mining

Genes (22):
- DRD4 (dopamine receptor D4)
- FMO3 (flavin containing dimethylaniline monoxygenase 3)
- DRD2 (dopamine receptor D2)
- CYP2D7 (cytochrome P450 family 2 subfamily D member 7 (gene/pseudogene))
- CYP2D6 (cytochrome P450 family 2 subfamily D member 6 (gene/pseudogene))
- DRD3 (dopamine receptor D3)
- HTR2C (5-hydroxytryptamine receptor 2C)
- PDSS1 (decaprenyl diphosphate synthase subunit 1)
- HTR2A (5-hydroxytryptamine receptor 2A)
- TES (testin LIM domain protein)
- PYY (peptide YY)
- HLA-E (major histocompatibility complex, class I, E)
- DBH (dopamine beta-hydroxylase)
- PNP (purine nucleoside phosphorylase)
- HTR3A (5-hydroxytryptamine receptor 3A)
- GLS2 (glutaminase 2)
- CYP1A2 (cytochrome P450 family 1 subfamily A member 2)
- MAPK14 (mitogen-activated protein kinase 14)
- PRRC2A (proline rich coiled-coil 2A)
- BCHE (butyrylcholinesterase)
- PPIG (peptidylprolyl isomerase G)
- NPY (neuropeptide Y)
